inflammatory bowel disease 13
Homo sapiens, Alliance of Genome Resources disease annotations

An inflammatory bowel disease that has material basis in variation in the ABCB1 gene on chromosome 7q21.1.

Identifier: DOID:0110893
Synonyms: ABCB1-RELATED CONDITION; IBD13
Parent terms: is a monogenic disease; is a inflammatory bowel disease
Evidence codes: IAGP association of genotype and phenotype; IEA electronic annotation

Associated genes (1):
- ABCB1 (ATP binding cassette subfamily B member 1): implicated, IAGP | implicated via orthology, IEA based on Abcb1a (Mmu)
